Structure: anterior spiracle retractor muscle cell
Species: Drosophila melanogaster
Database: Alliance of Genome Resources curated wild-type expression
Description: Any muscle cell (FBbt:00005074) that is part of some anterior spiracle retractor muscle (FBbt:00058295).
Identifier: FBbt:00000410
Parent terms: is a larval somatic muscle cell; part of anterior spiracle retractor muscle

Genes expressed here (1):
- nau (nautilus): (embryonic stage 14, immunohistochemistry) PMID:1902570; (embryonic stage 17, immunohistochemistry) PMID:1902570; 6 more
